Organism: Homo sapiens
Source: Enrichr library Rummagene kinases
Set type: gene sets mined from supplementary tables of open-access papers
Resource: https://rummagene.com/

Genes (154):
AIFM1, ALOX15, BAX, BCL2, BID, BIRC2, BIRC3, BIRC8, CAMK2A, CAMK2B, CAMK2D, CAMK2G, CAPN1, CAPN2, CASP1, CASP8, CFLAR, CHMP1A, CHMP1B, CHMP2A, CHMP2B, CHMP3, CHMP4B, CHMP4BP1, CHMP4C,
CHMP5, CHMP6, CHMP7, CYBB, CYLD, DNM1L, EIF2AK2, FADD, FAF1, FAS, FASLG, FTH1, FTL, GLUD1, GLUD2, GLUL, H2AB1, H2AB2, H2AB3, H2AC12, H2AC18, H2AC19, H2AC20, H2AC21, H2AC25,
H2AC4, H2AC7, H2AC8, H2AJ, H2AX, H2AZ1, H2AZ2, HMGB1, HSP90AA1, HSP90AA4P, HSP90AB1, HSP90AB3P, IFNA1, IFNA10, IFNA13, IFNA14, IFNA16, IFNA17, IFNA2, IFNA21, IFNA4, IFNA5, IFNA6, IFNA7, IFNA8,
IFNAR1, IFNAR2, IFNB1, IFNG, IFNGR1, IFNGR2, IL1A, IL1B, IL33, IRF9, JAK1, JAK2, JAK3, JMJD7-PLA2G4B, MACROH2A1, MACROH2A2, MAPK10, MAPK8, MAPK9, MLKL, NLRP3, PARP1, PGAM5, PLA2G4A, PLA2G4B,
PLA2G4C, PLA2G4D, PLA2G4E, PLA2G4F, PPIA, PPID, PYCARD, PYGB, PYGL, PYGM, RBCK1, RIPK1, RNF103-CHMP3, RNF31, SHARPIN, SLC25A31, SLC25A4, SLC25A5, SMPD1, SPATA2, SPATA2L, SQSTM1, STAT1, STAT2, STAT3,
STAT4, STAT5A, STAT5B, STAT6, TICAM1, TICAM2, TLR3, TLR4, TNF, TNFAIP3, TNFRSF10A, TNFRSF10B, TNFRSF10C, TNFRSF10D, TNFRSF1A, TNFSF10, TRADD, TRAF2, TRAF5, TRPM7, TYK2, USP21, VDAC1, VDAC2, VDAC3,
VPS4A, VPS4B, XIAP, ZBP1

Set: PMC9305485-Table7.xlsx-necroptosis Related genes-RIPK3 RIPK3
Study: PMC9305485
